Organism: Gallus gallus
Source: Gene Ontology annotations
Aspect: molecular function
Evidence codes: IBA biological aspect of ancestor; IEA electronic annotation

Genes annotated directly (2):
- MCU: enables, IBA; IEA
- SLC16A12 (solute carrier family 16 member 12): enables, IEA

Further genes annotated to more specific terms (3):
- MFSD1 (major facilitator superfamily domain containing 1)
- SLC17A9 (solute carrier family 17 member 9)
- SLC17A8 (solute carrier family 17 member 8)

GO term: uniporter activity
Catalysis of the transport of a single molecular species across a membrane; transport is independent of the movement of any other molecular species.
Identifier: GO:0015292
Synonyms: facilitated diffusion carrier; single-species transporter activity
Parent terms: is a secondary active transmembrane transporter activity
Child terms with annotated genes: membrane potential driven uniporter activity (2); dipeptide uniporter activity (1)
